Organism: Macaca mulatta
Source: Gene Ontology annotations
Aspect: cellular component
Evidence codes: IEA electronic annotation

Genes annotated directly (3):
- VIPAS39 (VPS33B interacting protein, apical-basolateral polarity regulator, spe-39 homolog): part of, IEA
- VPS11 (VPS11 core subunit of CORVET and HOPS complexes): part of, IEA
- VPS16 (VPS16 core subunit of CORVET and HOPS complexes): part of, IEA

Further genes annotated to more specific terms (61):
- A0A1D5RHB2
- AKTIP (AKT interacting protein)
- CDC42 (cell division cycle 42)
- COG1 (component of oligomeric golgi complex 1)
- COG2 (component of oligomeric golgi complex 2)
- COG3 (component of oligomeric golgi complex 3)
- COG4 (component of oligomeric golgi complex 4)
- COG5 (component of oligomeric golgi complex 5)
- COG6 (component of oligomeric golgi complex 6)
- COG7 (component of oligomeric golgi complex 7)
- COG8 (component of oligomeric golgi complex 8)
- EIPR1 (EARP complex and GARP complex interacting protein 1)
- EXOC1 (exocyst complex component 1)
- EXOC2 (exocyst complex component 2)
- EXOC3 (exocyst complex component 3)
- EXOC3L1 (exocyst complex component 3 like 1)
- EXOC3L2 (exocyst complex component 3 like 2)
- EXOC3L4 (exocyst complex component 3 like 4)
- EXOC4 (exocyst complex component 4)
- EXOC5 (exocyst complex component 5)
- EXOC6 (exocyst complex component 6)
- EXOC6B (exocyst complex component 6B)
- EXOC7 (exocyst complex component 7)
- EXOC8 (exocyst complex component 8)
- F6TW34
- HOOK1
- HOOK2
- HOOK3
- MYRIP (myosin VIIA and Rab interacting protein)
- NBAS
- RINT1 (RAD50 interactor 1)
- SH3BP1 (SH3 domain binding protein 1)
- STX17 (syntaxin 17)
- TGFBRAP1 (transforming growth factor beta receptor associated protein 1)
- TMEM115 (transmembrane protein 115)
- TNFAIP2 (TNF alpha induced protein 2)
- TRAPPC1 (trafficking protein particle complex subunit 1)
- TRAPPC10 (trafficking protein particle complex subunit 10)
- TRAPPC11 (trafficking protein particle complex subunit 11)
- TRAPPC12 (trafficking protein particle complex subunit 12)
- TRAPPC13 (trafficking protein particle complex subunit 13)
- TRAPPC14 (trafficking protein particle complex subunit 14)
- TRAPPC2 (trafficking protein particle complex subunit 2)
- TRAPPC2L (trafficking protein particle complex subunit 2L)
- TRAPPC3 (trafficking protein particle complex subunit 3)
- TRAPPC3L (trafficking protein particle complex subunit 3L)
- TRAPPC4 (trafficking protein particle complex subunit 4)
- TRAPPC5 (trafficking protein particle complex subunit 5)
- TRAPPC6B (trafficking protein particle complex subunit 6B)
- TRAPPC8 (trafficking protein particle complex subunit 8)
- TRAPPC9 (trafficking protein particle complex subunit 9)
- VPS18 (VPS18 core subunit of CORVET and HOPS complexes)
- VPS33A (VPS33A core subunit of CORVET and HOPS complexes)
- VPS39 (VPS39 subunit of HOPS complex)
- VPS41 (VPS41 subunit of HOPS complex)
- VPS51 (VPS51 subunit of GARP complex)
- VPS52 (VPS52 subunit of GARP complex)
- VPS53 (VPS53 subunit of GARP complex)
- VPS54 (VPS54 subunit of GARP complex)
- VPS8 (VPS8 subunit of CORVET complex)
- ZW10 (zw10 kinetochore protein)

GO term: vesicle tethering complex
Any protein complex that plays a role in vesicle tethering.
Identifier: GO:0099023
Parent terms: is a protein-containing complex
Child terms with annotated genes: exocyst (15); GARP complex (5); COG complex (11); TRAPP complex (16); HOPS complex (11); CORVET complex (5); Dsl1/NZR complex (3)
